Phenotype: increased cardiovascular system tumor incidence
Species: Mus musculus
Database: Mouse Genome Informatics, Mammalian Phenotype annotations of single-gene genotypes
Description: greater than the expected number of tumors originating in the cardiovascular system in a given population in a given time period
Identifier: MP:0010291
Synonyms: increased cardiovascular system tumour incidence
Parent terms: is a abnormal cardiovascular system morphology; is a increased organ/body region tumor incidence

Genes whose perturbation gives this phenotype (1):
- Nsmce2 (NSE2/MMS21 homolog, SMC5-SMC6 complex SUMO ligase): Nsmce2<Gt(AA0032)Wtsi>/Nsmce2<+> PMID:26443207
